Organism: Danio rerio
Source: ZFIN single-gene phenotypes, by affected structure or process
Aspect: zebrafish anatomy

Genes whose perturbation gives this phenotype (7):
- arl13b (ARF like GTPase 13B): (dorso-medial region decreased amount) nl1Tg + MO1-arl13b ZDB-PUB-200820-2; (decreased amount) AB + MO1-arl13b ZDB-PUB-200820-2; (dorso-medial region decreased amount) arl13b<hi459Tg/hi459Tg> ZDB-PUB-200820-2; 4 more
- atoh1c (atonal bHLH transcription factor 1c): (cerebellar granule cell differentiation decreased occurrence) atoh1c<fh367/fh367> ZDB-PUB-180321-2; (has fewer parts of type cerebellar granule cell) atoh1c<fh367/fh367> ZDB-PUB-180321-2; (has fewer parts of type parallel fiber) atoh1c<fh367/fh367>; fh430Tg; s1999tTg ZDB-PUB-180321-2; 1 more
- caska (calcium/calmodulin dependent serine protein kinase a): (hypoplastic) AB + MO2-caska ZDB-PUB-180426-12; (morphology) AB + MO2-caska ZDB-PUB-180426-12
- caskb (calcium/calmodulin dependent serine protein kinase b): (morphology) AB + MO1-caskb ZDB-PUB-180426-12; (hypoplastic) AB + MO1-caskb ZDB-PUB-180426-12
- dyrk1aa (dual-specificity tyrosine-(Y)-phosphorylation regulated kinase 1A, a): (decreased size) dyrk1aa<krb1/krb1> ZDB-PUB-171013-11
- ift54 (intraflagellar transport 54): (decreased width) traf3ip1<tp49d/tp49d> ZDB-PUB-240613-8
- stub1 (STIP1 homology and U-Box containing protein 1): (decreased area) stub1<zf3824/zf3824> (TL) ZDB-PUB-211012-6

Further genes annotated to more specific terms (23):
dag1, sacs, prmt8b, vps41, sil1, dab1a, polr3b, znhit3, nop56, reln, gjd2b, col4a6, atg4da, klf8, atxn7, abhd12, chmp1a, pgap3, npc1, cfdp1, col4a5, snx14, vldlr

Phenotype: corpus cerebelli
Brain structure which is one of three parts of the cerebellum and is the entry point for a posterior cerebellar tract that carries cerebellar afferents from many brain stem nuclei. From Neuroanatomy of the Zebrafish Brain.
Identifier: ZFA:0000188
Synonyms: cerebellar corpus; corpus cerebelli granular layer; corpus cerebellum
Parent terms: is a anatomical entity; is a multi-tissue structure; part of cerebellum
Child terms with annotated genes: granular layer corpus cerebelli (15); molecular layer corpus cerebelli (4); Purkinje cell layer corpus cerebelli (18)
